Organism: Danio rerio
Source: Alliance of Genome Resources disease annotations
Evidence codes: IEA electronic annotation

Associated genes (3):
- gpc3 (glypican 3): marker via orthology, IEA based on GPC3 (Hsa)
- smarcb1a (SWI/SNF related BAF chromatin remodeling complex subunit B1a): implicated via orthology, IEA based on Smarcb1 (Mmu), Snr1 (Dme)
- smarcb1b (SWI/SNF related BAF chromatin remodeling complex subunit B1b): implicated via orthology, IEA based on Smarcb1 (Mmu)

Disease: atypical teratoid rhabdoid tumor
A brain cancer that is usually located in the brain, but can occur anywhere in the central nervous system.
Identifier: DOID:2129
Synonyms: ATRT; atypical teratoid/rhabdoid tumour; atypical teratoid tumor; rhabdoid tumor of the CNS; rhabdoid tumour of the CNS
Parent terms: is a brain cancer; is a teratoma; is a rhabdoid cancer
